# PMC7403727-CTM2-10-e41-s004.xlsx-down RM-H2O2 Vs RM-Ctrl-Unnamed 1

Organism: Homo sapiens
Source: Enrichr library Rummagene signatures
Set type: gene sets mined from supplementary tables of open-access papers
Resource: https://rummagene.com/

Labelled down (406):
AASDH ABCC5 ABHD17B ABHD6 ACAA1 ACLY ACSL5 ACTR2 ACTR3 ADAM15 ADM AK4 AK4P3 AK6 AKT1S1 AKT2 ALDH3B1 ALG8 AMIGO2 AMZ2 ANKHD1 ANKHD1-EIF4EBP3 ANKMY2 ANXA2 ANXA2P2
APOC1 APP ARAP1 ARPC1B ARSG ASPSCR1 ATG16L2 ATG5 ATP2A3 ATP2C1 ATP6V1H ATP8A1 ATPAF1 AURKB AZI2 B4GALT4 BABAM1 BAZ2A BCAS3 BCKDHA BET1L BIN3 BIRC5 C2 CBFA2T2
CCAR2 CCDC142 CCDC159 CCDC32 CCNB1 CD81 CDK16 CDK17 CENPH CEP170 CES1 CES1P1 CETN3 CFAP298 CGGBP1 CHCHD7 CHIT1 CHPT1 CHST11 CIZ1 CLCN6 CLEC2D CLIP2 CLTA CLTC
CLU CNOT10 COA4 COA8 COG6 COPS8 COPZ1 COQ6 CORO1A CPM CSNK1D CSTF2 CTDSPL CTDSPL2 CTNND1 CTSH CTSK CTTN CYFIP1 CYTH1 DAPK3 DAZAP1 DBI DBNDD2 DCAF7
DDX6 DGKZ DHX36 DIDO1 DNAJC19 DNAJC6 DNASE2B DPYSL2 DR1 EIF4G1 EIF6 ENOX2 ENTPD6 EPB41L1 EPHB6 EPS8 ERCC3 EXOSC3 EXT2 EZH1 FAIM FAM107B FAM131A FAM234A FARSA
FASN FBXL12 FBXL17 FBXL5 FBXO38 FBXW7 FLACC1 FN1 FNBP1 FOCAD FOXP1 FPGS FRMD4A FYN GAB3 GABPA GAS7 GATAD2A GET1 GIGYF2 GIN1 GLRX GNPNAT1 GOLGA2 GOLGA7B
GPAT2 GPR34 GRK6 GRN GSPT1 HAUS3 HCLS1 HDLBP HMGXB3 HSD17B4 HSP90B1 HSP90B2P IDUA IER2 IFT27 IGSF8 INTS4 IQGAP2 ISG20L2 IST1 ITM2C ITPK1 ITPRID2 JADE2 JRK
KIFC1 KLF16 KLKB1 L3MBTL4 LAMTOR5 LCMT1 LEPROTL1 LGALS3BP LILRA1 LILRA2 LILRA3 LILRA4 LILRA6 LILRB1 LILRB2 LILRB5 LOXHD1 LPAR2 LPAR6 LPIN1 LRRFIP2 LYST MAPK9 MATR3 MCFD2
MCRS1 MCTP1 MERTK METTL9 MICAL3 MKNK2 MOB4 MPC1 MPHOSPH9 MPST MRGPRF MRPL3 MRPL55 MRPS2 MTFP1 MTRR MXI1 NAA40 NAGPA NARF NASP NBDY NCBP2 NCBP2L NFYC
NHEJ1 NOMO1 NOMO2 NOMO3 NPC1 NPM1 NPRL3 NRDC NUDT9 OSBPL5 OSBPL8 P3H1 P4HB PAK4 PAPOLA PARL PATZ1 PCBP2 PDE6G PGAP6 PHETA1 PHF8 PHKA1 PIK3CA PKMYT1
PLB1 PMFBP1 PMS2 POLR2E POLR3E PPIA PPIL2 PPM1A PPM1B PPP2R1B PPP6R2 PRC1 PREB PRKAG1 PRMT1 PRNP PRPSAP2 PSD3 PSMB9 PSME3IP1 PTGDS PTP4A1 PTPMT1 PTPN2 PTPN7
PTPRF PUM1 PWP1 R3HDM1 RAD17 RAD51B RAN RASA4 RASA4B RBM4B RCAN1 RCN2 RELB RELT RER1 RGS20 RIOX2 RNASEH2C RNF145 RNF217 RNF6 RNH1 RPL22 RPL37 RPS19
RPS2 RPS6KB1 RUFY1 S100A16 SAP130 SCRN1 SDHD SEC61A1 SEC61G SEMA6B SEPTIN7 SF3B2 SFSWAP SH3TC1 SHMT2 SIDT2 SIRAL1 SLC1A2 SLC1A3 SLC25A10 SLC25A19 SLC29A1 SLC35A3 SLC35B4 SLC38A6
SLC44A2 SLF2 SLMAP SMARCA4 SMPD4 SNAPC3 SNX12 SORBS3 SPG21 SPHK2 SPON2 SPOP SPP1 SQSTM1 SRSF7 ST3GAL2 ST3GAL6 STARD10 STIP1 STXBP1 SUCLA2 SUPT7L SYNGR2 SYTL4 TAOK2
TAOK3 TBCCD1 TCF19 TCTN3 TEX14 TGOLN2 TIAL1 TIPARP TLE4 TMBIM6 TMEM106C TMEM114 TMEM121B TMEM219 TMEM33 TMEM45B TMOD3 TNIP2 TOP1MT TOP3A TPM2 TPM3 TRAPPC12 TRAPPC5 TRIM26
TRIP10 TRIT1 UBXN11 UGDH UPP1 USP16 USP48 UTY VAT1 VPS35L VPS37A VPS51 VRK3 WASF1 WASHC5 WWC2 XPNPEP1 YAF2 YIF1B YLPM1 YPEL5 YWHAZ ZBTB7B ZFYVE1 ZNF282
ZNF383 ZNF395 ZNF48 ZNF551 ZNF696 ZSCAN30

Study: PMC7403727
